Transcription factor: ZNF688 (zinc finger protein 688)
Species: Homo sapiens
Database: ChEA3 tissue library, prostate
Content: genes co-expressed with the factor in samples of this tissue

Co-expressed genes (300):
ZNF414, RNASEH2B, DNAJC17, CHST5, RP11-354K4.1, RPGRIP1, AC008686.1, POLD4, PPM1N, RPL21P122, ZNF771, FUZ, PTGIR, DPP6, NCR1, SLC25A48, KLLN, AC129778.2, RP11-113I24.1, RP11-93O17.2, KANK3, CTU1, NR1I3, BRICD5, HMGN1P14,
SLC2A4, IFT122, ITFG2, BCDIN3D, GPR85, B3GNT4, RPL13AP6, DEGS2, MTND4P30, ARID3A, FGF8, RP11-315D16.2, GP1BB, CTC-479C5.12, RP11-90O23.1, RP11-290O12.1, SHC1P2, RPL12P13, RPL23AP57, STOML1, RP11-10G12.2, RP1-296G17.3, PTGDR2, CRTAM, SUN3,
TTC36, MYL10, MGC2752, SPDYE7P, PHKG1, SIX3, DHRS7B, RMND5B, RP11-734E19.1, METRN, MESD, TRAPPC5, TMEM191C, PHKG2, COA8, COG7, FOXH1, RAD9A, DGCR6, RP11-345J4.5, RP11-628J14.1, RP11-23E10.4, JMJD8, AC111200.2, RSPH9,
MTHFD2P1, QTGAL, DND1, GBP1P1, AL354828.1, SMDT1, SRPK2P1, PPP1R14D, RPL5P9, GS1-309P15.4, RP11-542C16.2, THTPA, RSU1P2, HMGB1P1, SLA2, NPM1P4, DLEC1, ZNF385C, RP11-24B13.2, TIMM50, ZNF526, GABBR2, CSTL1, SH2D7, MIXL1,
RP11-692M12.5, RNASEK-C17orf49, RP11-36C20.1, AC005281.1, TBCAP3, RP11-130L8.3, DALRD3, P2RY11, KRT42P, CTC-484M2.1, PPP1R27, AD000671.6, WDR83, SLC5A2, RP11-820K3.2, DGAT1, SNRNP35, GFER, RPL12P12, FAM133DP, RP11-48B14.1, RP11-43P5.1, PRRG3, LL0XNC01-131B10.2, CCDC74BP1,
ANKRD19P, RP11-983G14.3, RP4-785G19.2, RP11-480O10.2, CTC-260F20.3, RP11-434D2.9, EMILIN3, RPL12P27, RPS8P10, MMAB, CHIAP2, TMEM223, YWHAEP1, ST13P15, HAUS5, CRLF2, FAM221B, CTD-2192J16.22, SLC60A2P1, MTND2P12, ST13P2, DNASE2, PTRH1, RP5-928E24.4, CABP7,
TEKT3, SLC49A3, RPL13, FUT2BP, AIPL1, CTD-2090I13.3, PDGFA, CCNB3P1, GINS2, TRMT2A, NKX6-2, EIF5AL1, RAD52, RPL5P12, PRR23C, PSMD10P2, ZNF257, ALKBH7, UQCC3, CCL15, BAIAP3, KRTAP5-4, PDE6B, MMP24, LYPD4,
COPS6, RPL5P24, SLC39A4, ARHGAP19-SLIT1, NDUFA3, MIEN1, AC091492.2, GGTA2P, KCTD19, RP11-356M20.2, RPL12P42, DNAJB12, OR7E14P, RPL23AP38, CD72, ZFPM1, HMGB1P5, BRD7P2, FOXP3, RPL13AP3, CMB9-22P13.1, RPSAP75, THOC2, CCDC34, TRIML2,
LIN7B, NPB, TM7SF2, ANKRD16, RP11-804M7.1, PURA, ST13P3, CIMIP2A, NQO2, CTD-2026D20.3, GPATCH1, PRMT7, SHCBP1L, SLC13A1, OGFOD2, ZG16, XX-CR54.1, PIPSL, C17orf67, DBIL5P, SUPT4H1, FAM110A, CIAO3, CIB2, ABHD1,
GALNT9, GAGE1, CTD-2369P2.10, HMGN1P38, AC007192.4, MTCO1P25, U47924.6, AC004953.1, SYT14, YBX1P1, ZNF90P3, CWF19L2, MGMT, AC009950.1, PHACTR1, TREX2, KNOP1, CADM1, LILRA5, RP11-691N7.6, RP13-130D24.1, MRPS11, HOATZ, TTLL2, BNIP3P28,
RP11-468E2.4, PTMAP1, TIMM13, FAAP24, MNS1, NENF, CTD-2062F14.2, NAP1L6P, CHCHD5, LSMEM2, MRGBP, ODAPH, ANKRD20A17P, OR8B6P, CCDC107, GOLGA6L5P, C5orf63, SERPINB10, PLEKHA3, EIF2S2P2, TBCAP2, FIBP, RPF2, LIPT2, SYNPO2L,
POLR1G, RPS11P6, FRG1FP, RP11-15G8.1, PPCDC, ALKBH4, SIL1, RP11-44D5.1, UNGP1, SLC2A8, RP11-701I24.1, ZNF428, P2RX3, GJD2, HMGN1P37, RP11-234N17.1, TERB1, RAB13, DDX25, HDDC2, FIMP1, C1orf35, CTC-454I21.3, JMJD7-PLA2G4B, FLT3LG
